Organism: Homo sapiens
Source: Blood transcription modules (Li and others, 2014)

Genes (14):
- POLR2J (RNA polymerase II subunit J)
- ELOB (elongin B)
- POLR2I (RNA polymerase II subunit I)
- NDUFB10 (NADH:ubiquinone oxidoreductase subunit B10)
- POLR2E (RNA polymerase II, I and III subunit E)
- MEA1 (male-enhanced antigen 1)
- BOLA2 /// BOLA2B
- NDUFB11 (NADH:ubiquinone oxidoreductase subunit B11)
- UQCRQ (ubiquinol-cytochrome c reductase complex III subunit VII)
- MIF (macrophage migration inhibitory factor)
- POLR2L (RNA polymerase II, I and III subunit L)
- NDUFA3 (NADH:ubiquinone oxidoreductase subunit A3)
- UQCR10 (ubiquinol-cytochrome c reductase, complex III subunit X)
- AURKAIP1 (aurora kinase A interacting protein 1)

Module: transcription elongation, RNA polymerase II (M234)
